Organism: Homo sapiens
Source: Harmonizome dataset GO Biological Process Annotations 2023
Set type: biological process
Association: gene-biological process associations from curated gene annotations
Measurement: association by literature curation

Genes (10):
MYOD1, ADGRB1, FLOT1, EHD1, CD53, EHD2, SCGB3A1, MAPK14, RIPOR2, IL4

Gene list: positive regulation of myoblast fusion
Any process that activates or increases the frequency, rate or extent of myoblast fusion. (Gene Ontology, GO_1901741)
Link: http://amigo.geneontology.org/amigo/term/GO_1901741
